bh3
Homo sapiens, Harmonizome dataset GeneRIF Biological Term Annotations

Set type: biological term
Association: gene-biological term associations from literature-supported statements describing functions of genes
Measurement: association by literature curation

Genes (29):
BAX, PRKCI, BCL2A1, TP73, HEBP2, BNIP3, MUC1, BCL2, BCL2L14, BCL2L1, HRK, PMAIP1, BAD, MCL1, BCL2L11, BAK1, RNASEH1, BCL2L10, TNFSF10, BBC3, HUWE1, DAPK1, BMF, BID, BCL2L2,
CLU, AHR, BNIP1, BECN1
